Organism: Homo sapiens
Source: miEAA, GO Annotations indirect mature

microRNAs (44):
hsa-miR-101-3p, hsa-miR-103a-3p, hsa-miR-106b-5p, hsa-miR-122b-3p, hsa-miR-128-3p, hsa-miR-155-5p, hsa-miR-16-5p, hsa-miR-17-5p, hsa-miR-18a-3p, hsa-miR-18b-3p, hsa-miR-19a-3p, hsa-miR-19b-3p, hsa-miR-205-3p, hsa-miR-20a-5p, hsa-miR-20b-5p, hsa-miR-21-3p, hsa-miR-21-5p, hsa-miR-216a-3p, hsa-miR-27a-3p, hsa-miR-27b-3p, hsa-miR-3157-3p, hsa-miR-3162-3p, hsa-miR-3176, hsa-miR-3190-5p, hsa-miR-361-3p,
hsa-miR-3681-3p, hsa-miR-3922-3p, hsa-miR-3926, hsa-miR-4328, hsa-miR-4480, hsa-miR-4757-5p, hsa-miR-484, hsa-miR-5088-3p, hsa-miR-513a-5p, hsa-miR-515-5p, hsa-miR-519d-3p, hsa-miR-519e-5p, hsa-miR-548s, hsa-miR-5571-5p, hsa-miR-627-3p, hsa-miR-6744-3p, hsa-miR-6752-3p, hsa-miR-6793-3p, hsa-miR-93-5p

microRNA set: glycerol-3-phosphate metabolic process (GO:0006072)
